Stable Angina
Homo sapiens, Harmonizome dataset DisGeNET Gene-Disease Associations

Link: https://www.disgenet.org/browser/0/1/0/C0340288
Set type: disease
Association: gene-disease associations curated from genetic association studies
Measurement: genetic association by data aggregation from genome-wide association and other genetic association studies

Genes (135):
ENHO, ACE, ALDH2, IL32, APOM, F3, FGF4, MLIP, FGF21, APOA1, MVD, ADAMTS7, FOXP3, DECR1, XRCC1, DNASE1, FCGR1A, CCL2, DAPK1, STAT1, TGFB1, IL6, IL33, EGFR, ISYNA1,
S100A4, ISG20, CXCL13, IL18, PLXNA2, IFNA1, VIP, TNFSF14, ACSS2, CTSS, MMP2, EDN1, CX3CL1, IL17D, CYP2C19, IL17A, BDNF, TNFSF4, CD80, NLRP3, PCSK9, PTHLH, HPSE, MMP9, VPS51,
VWF, TIMP1, SERPINA5, NOS2, SELP, CX3CR1, COL3A1, IFNA13, RETN, CHI3L1, AK6, MYDGF, GP1BA, IFNG, TNFRSF11A, TNF, MYD88, CNR1, IL7R, CD44, CRP, CYP4F2, CXCR4, CCL5, SH2D1A,
LCN2, TNNI3, IL1RN, ITGAM, NDUFC2, NFKB1, HYAL2, FETUB, KLF2, IL27, CXCL10, DGCR8, ADRB1, APCS, HP, CD28, IL5, IL4, CAD, MTHFD1, CDH2, PECAM1, PAPPA, LGALS3BP, CCN1,
ADAMTS4, TLR4, TNFRSF11B, GP6, MMP3, ADM, PTPN22, OXCT1, SELL, P2RY12, TLR2, UBAP1, APOE, PTX3, IL10, LGALS3, PLA2G15, AHSG, ACCS, ANGPT2, PLA2G7, PCYT1A, SERPINE1, SRGN, ARG1,
CXCL12, IL2, REN, FABP4, ICAM1, MMP12, NPY, CD14, IL2RA, IGF1
